PMC4162962-12864 2014 6433 MOESM10 ESM.xls-Up-Regulated-Unnamed 1
Homo sapiens, Enrichr library Rummagene signatures

Study: PMC4162962
Set type: gene sets mined from supplementary tables of open-access papers
Resource: https://rummagene.com/

Labelled up (90):
POU5F1, DCAF4, POLR3H, PIP5K1C, TUBA1A, RALA, MYADM, SLC44A3, NOS3, KAT5, HDAC4, ELOVL6, DDR1, POU5F1B, SNAP29, PAK4, LOXL3, PPP2R5D, LSM11, SLC25A13, TTC19, GJC1, CTNS, ACSL3, DHRS11,
RPL23, DCAF4L2, SLC6A4, PEX10, TOMM20L, RPL28, KRT5, TTC1, PTPRG, SMARCC2, ZNF142, COXFA4L2, DMWD, PTPN3, EPCAM, MSL1, NOP56, TRMT2A, CDC25A, RHOA, CCDC66, DBX1, CAMK2N2, FANCI, WDR6,
ING4, BICDL2, SYMPK, SFT2D3, NUP107, PRDX2, NPRL3, DCAF4L1, GM2A, SLC35D1, IRF2BP1, PFKFB4, ZFP2, MFAP1, SETDB1, GJB5, UBXN6, PLTP, CMTM8, WIPI2, PTGDR2, CSRNP1, DENND10P1, ESRRA, KDM2A,
REC8, ODC1, DENND10, ARL2BP, NASP, TMEM163, COA3, LRIG1, TVP23A, CLCN2, USP36, ENPEP, HMGA1, ITGA5, MYH9
